# Fructose and Mannose Degradation

Organism: Mus musculus
Source: SMPDB, Enrichment Map gene sets
Note: members projected from human orthologs

Genes (13):
Aldoa, Tpi1, Sord, Khk, Pmm1, Pfkfb1, Pfkl, Gmds, Akr1b1, Fbp1, Uxs1, Mpi, Gmppa

Identifier: SMP0087296
